# GO0003382 epithelial cell morphogenesis

Organism: Homo sapiens
Source: miEAA, miRWalk GO mature

microRNAs (14):
hsa-miR-101-3p, hsa-miR-122-5p, hsa-miR-128-3p, hsa-miR-142-3p, hsa-miR-155-5p, hsa-miR-16-5p, hsa-miR-183-5p, hsa-miR-186-5p, hsa-miR-193b-3p, hsa-miR-194-5p, hsa-miR-26b-5p, hsa-miR-30c-5p, hsa-miR-32-5p, hsa-miR-652-3p
